Organism: Homo sapiens
Source: ChEA3 tissue library, innate immunity
Content: genes co-expressed with the factor in samples of this tissue

Co-expressed genes (300):
ANKRD62, FAM153A, PNLIPRP1, AC010886.2, CLDN4, PLA2G4E, PIWIL3, RP11-99A14.1, RP11-339A11.1, OR4A2P, ANO3, CTD-2526A2.6, AF277315.19, RP11-321E2.12, RP11-485B17.9, RBMX2P5, SLC35G3, OR7E83P, HMGB1P47, CTD-2230M5.1, BICDL1, RP11-480I12.9, HSD17B13, AC078974.2, DDX43P2,
CYCTP, CTD-2014N11.3, RP11-165D20.1, RP11-536C10.14, RP11-513O17.1, MARK2P5, RP11-654F3.1, RP11-480G7.3, FABP5P13, RP11-626K17.5, RP11-401F2.2, TEX35, DUXAP11, IGHVIII-47-1, PNPLA4P1, RBMY2OP, IGKV3-25, TRIAP1P1, POU5F1P7, RP11-459D20.1, LA16C-2F2.5, AP000567.27, RP11-374I15.1, AC133551.1, TP53TG3F,
RP11-344A7.1, MOB1AP1, RP11-359P18.6, RP11-652G5.1, AL591704.9, CRISP1, CTB-118P15.3, MTND2P4, CT47A11, RP11-304C16.2, RP11-465I4.3, RFPL4AP7, EIF5AP2, RP11-1217F2.9, OR4F15, PHKBP2, OFD1P9Y, MED15P6, USP9YP25, FTLP13, ABC7-42418200C9.1, RBMY2KP, RP11-1072N2.4, RP11-468N14.4, RBMY2QP,
RBMY2YP, RPSAP35, AC005033.6, CGB2, OR5H1, CTAGE13P, OR4T1P, RP5-1193P9.2, FEZF1, AP000403.3, KRTAP12-1, RP1-81D8.5, PROP1, AC138472.4, MRPL45P1, SLC9B1P2, OR10K1, CTD-2526L21.3, RP11-304C16.3, PHKG1P2, XXYAC-YR12DB5.1, OR4N2, RP11-356O22.4, RP11-315O8.1, RBMY1HP,
AC136612.1, RP11-1217F2.21, OR51A9P, LRRC34P1, OR56A7P, OR52E3P, RP11-614F17.1, IL6RP1, AMMECR1LP1, HMGCS2, RBBP8NL, SLC25A1P4, OR51A3P, OR14I1, RP11-698E18.1, OR1AA1P, AC000374.1, AGGF1P9, RP11-379I19.2, RP11-459D22.1, TSPY14P, PIPSL, NDUFA12P1, VENTXP4, OLA1P2,
RP11-567B20.2, XKRYP6, RP11-355K23B.1, CHRNB3, KRTAP29-1, AC002542.2, SLC22A7, SEPTIN10P1, USP9YP27, FEM1AP3, GIMD1, AC006335.6, OR2U1P, GOLGA6L22, KMT5AP1, RP11-571I18.2, AC079355.1, C2orf69P2, FAM90A28P, KRTAP12-3, RP11-361A23.2, RP11-163O19.3, COX7A2P2, CTB-60B18.15, YPEL5P3,
AC092642.1, CA7, RP11-12L8.2, FTH1P6, MTCO2P19, RP11-32D4.1, RP11-53M11.5, RP11-738O11.13, GS1-164F24.1, RP11-118H4.3, CHRM1, OR4C11, MTCO3P4, IGHV1OR21-1, RP11-52B19.8, LRRC74B, CFHR5, HNRNPA1P69, GPATCH11P1, EFCAB5, MTND2P30, SPMIP7, OR13C7, RP11-87O11.1, RP4-808O4.2,
MBD3L5, ZNF619P1, RP11-180I4.1, MTND1P22, NOS1, OR4K12P, MTCO3P24, RP11-483E23.3, NF1P10, ZYG11AP1, MARVELD3, ADH1A, RP11-1O7.1, AC005008.3, AP000563.2, LDHBP3, RP11-815J4.5, RP11-68D16.1, TPSG1, PCDHB1, CTC-499B15.1, RP11-69I13.1, CTC-559E9.9, SLC25A1P2, CTBP2P1,
OR5G4P, RP11-44I10.5, TPRX1P1, SEPTIN14P8, AC092580.1, RP11-640I15.2, OR7E104P, UBE2V1P4, YTHDF1P1, RP11-252O18.3, OPN1MW3, OR5J2, ANKRD30A, SAGE2P, HOXB13, RP11-350E12.6, AC156455.2, RP11-521F1.1, OR1E3, OR7E24, HIGD1AP8, OR2A15P, RP11-111M22.2, MAPKAPK5P1, TMC2,
KARS1P3, CTD-2119L1.1, RP11-715F10.6, UBQLN3, ZNF665, G6PC1, LRRC37A14P, RPL21P50, FAM90A15, RP3-323B6.1, CCDC38, RP13-379L11.3, CRX, ZNF765, PSMC1P13, CFAP74, BP-2171C21.2, MAP1LC3P, PIEZO1P2, GC, RP11-1180F24.1, OR2T7, DNAH2, RP5-1114G22.1, OR10J6P,
LIPH, RP11-403N16.5, OTOR, TRIML1, GPLD1, IRAK1BP1, ATP6V0A4, SLC26A4, MC2R, GARS1P1, IL20RA, RP4-785J1.1, LIPK, AGBL4, MTND3P1, RP11-646D13.1, GS1-388B5.4, USP17L11, CDIPTOSP, NUCLEOLINP1, UPK1A, UBTFL10, INTS6P1, KRT82, RP11-169L17.3,
RAD54L2, SCN2B, SHISA6, MGP, RP11-492I2.1, USP17L5, RPL23AP39, MPZL3, CTC-543D15.1, PKD1L2, MCF2L2, AC008914.1, SLC6A10P, CFAP97D1, RPL36AP35, CT45A8, CTD-2014N11.1, SIM2, SNAI1P1, RP11-146F11.2, USP17L27, USP17L28, USP17L29, USP17L30, CYP1A2

Transcription factor: AIRE (autoimmune regulator)
